proboscis extension reflex
Drosophila melanogaster, Gene Ontology annotations

The extension, through direct muscle actions, of the proboscis (the trunk-like extension of the mouthparts on the adult external head) in response to a nutritional stimulus.

Identifier: GO:0007637
Synonyms: behavioral response to nutritional stimulus, proboscis extension; proboscis extension in response to nutritional stimulus
Parent terms: is a chemosensory behavior; is a behavioral response to nutrient; is a reflex
Aspect: biological process
Evidence codes: IMP mutant phenotype

Genes annotated directly (8):
- Ggamma1 (G protein gamma subunit 1): involved in, IMP PMID:16121192
- Gr5a (Gustatory receptor 5a): involved in, IMP PMID:17988633
- Sh (Shaker): involved in, IMP PMID:16121192
- Ir56d (Ionotropic receptor 56d): involved in, IMP PMID:37202372
- shi (shibire): involved in, IMP PMID:16121192
- Gr64a (Gustatory receptor 64a): involved in, IMP PMID:17988633
- Ih (I[[h]] channel): involved in, IMP PMID:22314484
- Gr64d (Gustatory receptor 64d): involved in, IMP PMID:37202372
